hemolytic anemia due to glutathione reductase deficiency
Homo sapiens, GenCC gene-disease validity submissions

Identifier: MONDO:0019531

Genes (1):
- GSR (glutathione-disulfide reductase): limited (autosomal recessive, Ambry Genetics); strong (autosomal recessive, Labcorp Genetics (formerly Invitae)) PMID:17185460; supportive (autosomal recessive, Orphanet) PMID:17185460; moderate (autosomal recessive, PanelApp Australia) PMID:17185460 PMID:31122244
